Organism: Homo sapiens
Source: Harmonizome dataset HMDB Metabolites of Enzymes
Set type: metabolite
Association: protein-metabolite associations by manual literature curation
Measurement: association by literature curation

Genes (34):
LPL, APOE, PNPLA3, PNLIPRP2, CEL, PLB1, PNPLA4, MGLL, CPT2, DGAT2, CD36, APOB, CES1, DGAT1, P4HB, LIPF, PNLIP, CETP, APOA5, SLC27A1, CPT1A, MOGAT2, APOC3, PNLIPRP1, MOGAT3,
LIPG, APOA1, MTTP, APOA4, LIPC, LIPE, LIPA, CPT1B, MOGAT1

Gene set: TG(18:2(9Z,12Z)/20:2n6/18:4(6Z,9Z,12Z,15Z))
Link: http://www.hmdb.ca/metabolites/HMDB52660
